SK-MEL-3
Homo sapiens, Harmonizome dataset COSMIC Cell Line Gene Mutation Profiles

Set type: cell line
Association: gene-cell line associations by mutation of gene in cell line
Measurement: gene mutation by data aggregation

Genes (453):
ABCB11, ABCF1, ACCS, ACSM2A, ADAM22, ADAM23, ADAM30, ADCY10, ADGRL2, ADHFE1, AKTIP, ALOX5AP, AMOTL1, ANK1, ANK2, ANK3, ANKLE2, ANKRD36, ANXA5, AP1M2, AP4S1, APC, APCDD1, APOB, APOBR,
APTX, AQP9, ARHGAP28, ASB10, ATP1A4, B4GALNT3, BBS5, BCL9L, BEND4, BOD1L1, BRAF, BRINP3, CA6, CA9, CACNA1C, CACNA1S, CACNA2D3, CALHM2, CAMK2A, CARMIL2, CASQ2, CATSPERB, CC2D2A, CCDC110, CCDC148,
CCDC27, CCDC39, CCDC74A, CCDC74B, CCDC85A, CCDC9, CD163L1, CD4, CDH7, CELA2A, CEP295, CHKA, CHST5, CLEC5A, CLSTN1, CLSTN2, CMTM2, COG7, COL14A1, COL17A1, COL21A1, COL22A1, COL4A1, COPS8, CPA6,
CPAP, CRB2, CRIPTO, CROCC, CSF2RB, CTC1, CTNND2, CTSD, CUBN, CYCS, CYP2A7P1, CYP2R1, DACT2, DAGLA, DAOA, DDX60, DEGS2, DENND4B, DEPDC7, DEUP1, DGKD, DIP2B, DMBT1, DNAH3, DNAH6,
DNAH8, DNER, DOCK4, DOP1B, DPEP2, DPRX, DPYD, DPYS, EGFR, ELOA3P, EML6, ENOX2, EPPK1, ERC2, ERCC6L, ERCC6L2, ESRRB, EVC2, EXOC6, FAM131A, FAT2, FAT4, FERD3L, FEZ1, FGD6,
FREM2, FSTL4, FUS, GAB3, GABRA1, GABRA3, GALM, GARS1, GBP6, GCN1, GFM1, GNL2, GON4L, GPC2, GPKOW, GPR85, GRIN2A, GSE1, GTF3A, GZMM, HBP1, HBS1L, HDAC4, HDC, HEG1,
HEPACAM2, HERC1, HIRA, HMCN1, HMGA1, HNRNPF, HR, HRH1, HRNR, HSD17B6, HSPA9, HSPH1, HTATSF1, IFT56, IGF2BP3, IGSF3, IL1RN, IL4R, INPP5B, IPO5, IQCC, IRAG1, ITCH, ITGA2B, KANK2,
KATNIP, KCNH5, KCNT2, KERA, KIAA1671, KIAA2013, KIF1B, KIF26A, KIF6, KLF17, KRT18, KRT37, KRT4, LAMA1, LAMA5, LAMB4, LAT2, LEPR, LGI1, LIPG, LPCAT1, LRCH3, LRP1B, LRP5, LRRC7,
LRRK2, LRRTM4, LSM7, LUZP1, LY6G6C, MAK, MAK16, MAN2B2, MAP3K4, MAP3K6, MAPK8IP3, MBD6, MCF2L2, MDN1, MEN1, MFAP2, MIGA1, MKRN3, MMP15, MMP25, MNAT1, MNT, MOS, MPDU1, MROH2B,
MST1R, MTBP, MTX3, MUC12, MUC16, MUC3A, MUC3B, MUC4, MUC6, MXRA5, MYCN, MYH8, MYO15A, MYO18B, MYO1F, MYOM1, MYT1L, NALCN, NAV2, NBEA, NDNF, NECTIN4, NEK11, NEUROD6, NFYC,
NIPA1, NLRP13, NMI, NONO, NPHP1, NPSR1, NRG1, NUAK2, NUDT1, NUP205, OBSCN, OC90, ODF2L, OLFM4, OLFML2B, OR10G9, OR10J5, OR1F1, OR2AT4, OR4C13, OR4K2, OR51B2, OR5D13, OR5D18, OR5H1,
PADI3, PAGE1, PASD1, PCDH9, PCDHA11, PCDHB2, PCDHGA7, PCED1B, PCNT, PCNX1, PDE6B, PDE8B, PDK1, PEX7, PF4, PHC1, PHF6, PHKG1, PID1, PIDD1, PKDREJ, PKHD1, PLA2G2F, PLAU, PLIN4,
POLI, POLRMT, POP1, POU2F3, PPFIA1, PPIG, PPM1E, PPP1R15B, PRAMEF1, PROKR1, PROX1, PRRG1, PRSS1, PRSS16, PRX, PTGIS, PTPN14, QSOX2, RANBP2, RANBP3, RAPH1, RASA3, RASL11A, RASSF5, RBM47,
RELN, RGPD2, RGS7BP, RIF1, RIMKLA, RNASE6, RPRD2, RRP1B, RSPO1, RTN4, RYR3, SACS, SAMD5, SCN2A, SDCBP, SDK1, SEC11C, SERBP1, SERINC1, SF3B4, SH3RF2, SHROOM1, SIGLEC5, SKIC2, SKIC3,
SLC22A11, SLC25A31, SLC25A40, SLC25A47, SLC27A3, SLC30A2, SLC35F3, SLC5A11, SLC6A1, SLC7A13, SLC9A3, SLCO1B7, SMC6, SORL1, SOS2, SPNS2, SPTBN5, SRCAP, SRP19, SRPK3, SSH2, SSX6P, ST18, STAB2, STAT5B,
STK33, STK40, STX11, STYXL2, SYNM, SYT6, TACC3, TANC2, TARS3, TAS1R2, TBC1D17, TBC1D25, TBC1D8B, TCEA3, TCF12, TCHHL1, TDRD3, THAP4, THBS1, THEMIS, THOC5, TJP1, TJP2, TLR7, TM2D1,
TMEM131, TMEM174, TMEM39A, TNR, TNXB, TOR1B, TP53, TP63, TPRG1L, TPTE, TPTE2, TRAF1, TRPM1, TRPV6, TSPOAP1, TXNRD3, UBE2Q1, UBIAD1, UBR5, UGT1A10, UGT2A3, UNC80, USF3, USH1C, USH2A,
USP6, VEZT, VPS13B, VPS13D, VWA8, VWDE, WASHC2C, WNK2, WNT5A, WSB1, WTIP, WWC1, WWP2, XKR6, ZBTB45, ZC3H18, ZCCHC3, ZNF154, ZNF292, ZNF337, ZNF512B, ZNF549, ZNF716, ZNF782, ZNF839,
ZNF85, ZNRF4, ZSCAN5B
